Evasterias troschelii: curated Gene Ontology annotations
Source: UniProt-GOA
Evidence codes: ISS sequence or structural similarity

extracellular region (cellular component, GO:0005576)
- WNT-3 (Protein Wnt-3): located in, ISS
- WNT-1 (Protein Wnt-1): located in, ISS
